Compound: rapacuronium
Species: Homo sapiens
Database: DrugCentral

Targets (5):
- CHRND (cholinergic receptor nicotinic delta subunit): antagonist; mechanism of action; ion channel
- CHRNG (cholinergic receptor nicotinic gamma subunit): antagonist; mechanism of action; ion channel
- CHRNE (cholinergic receptor nicotinic epsilon subunit): antagonist; mechanism of action; ion channel
- CHRNA1 (cholinergic receptor nicotinic alpha 1 subunit): antagonist; mechanism of action; ion channel
- CHRNB1 (cholinergic receptor nicotinic beta 1 subunit): antagonist; mechanism of action; ion channel
